# HAIR FOLLICLE

Organism: Homo sapiens
Source: Enrichr library ARCHS4 Tissues
Set type: genes most highly and specifically expressed in a cell line or tissue across uniformly processed public RNA-seq samples
Resource: http://amp.pharm.mssm.edu/archs4

Genes (2314):
A3GALT2, AADACL3, ABCA1, ABCA10, ABCA4, ABCA6, ABCB4, ABCC4, ABHD16B, ABL1, ABT1P1, ABTB2, ACAD11, ACAN, ACKR3, ACKR4, ACOX2, ACP4, ACSS3, ACTG1P3, ACTL10, ACTR3BP4, ACTRT3, ACVR1C, ACVRL1,
ADAM12, ADAM20, ADAM33, ADAM9, ADAMTS1, ADAMTS10, ADAMTS12, ADAMTS14, ADAMTS2, ADAMTS3, ADAMTS5, ADAMTS6, ADAMTS7, ADAMTS7P3, ADAMTSL1, ADCY4, ADCY9, ADGB, ADGRA2, ADGRL2, ADH1A, ADM, ADRA1D, AEBP1, AFAP1,
AFAP1L1, AGGF1P10, AGGF1P3, AGRP, AGTR1, AHNAK, AHNAK2, AHRR, AIG1P1, AIMP1P1, AJUBA, AK3P3, AK3P5, AK5, AKAP17BP, AKIRIN1P2, AKR1B1P1, AKR1E2, AKR7A2P1, ALDH1A3, ALDH1L2, ALDH3A1, ALG1L2, ALK, ALOX12P1,
ALPK2, ALX3, ALX4, AMER1, AMIGO3, AMOTL1, AMOTL2, AMPH, AMZ1, ANGPT1, ANGPTL1, ANGPTL2, ANGPTL3, ANGPTL7, ANK2, ANKAR, ANKFN1, ANKRD18EP, ANKRD26P4, ANKRD30BL, ANKRD36BP1, ANKRD50, ANKRD53, ANKRD61, ANPEP,
ANTXR1, AOX1, APCDD1, APCDD1L, APLF, APOBEC4, AQP1, ARAP3, ARF1P2, ARHGAP10, ARHGAP23, ARHGAP23P1, ARHGAP24, ARHGAP28, ARHGAP29, ARHGAP31, ARHGAP39, ARHGAP42, ARHGEF17, ARHGEF25, ARHGEF28, ARHGEF34P, ARHGEF40, ARL4D, ARMCX2,
ARRDC4, ARSI, ARSJ, ASAP2, ASAP3, ASB9P1, ASCL3, ASPN, ASS1, ATG12P2, ATL3, ATP10A, ATP10D, ATP1B1P1, ATP4A, ATP4B, ATP5MFP6, ATP5MGP6, ATP5MKP1, ATP5PBP5, ATP5PDP4, ATP6V0E1P1, ATP6V1B1, ATP6V1G1P6, ATP8A2P2,
ATP8B1, ATP8B2, AURKAP1, AVPI1, AVPR1A, AXIN2, AXL, AZIN2, B3GALNT1P1, B3GALT2, B3GNT9, B3GNTL1P1, B4GALT2, BAG2, BAHCC1, BANF1P1, BANF1P4, BARHL1, BCAR1, BCAR3, BDKRB2, BDNF, BEND3P1, BEND3P3, BEND6,
BEND7P1, BGN, BICC1, BIVM-ERCC5, BLID, BLZF2P, BMP2K, BMP2KL, BMPER, BMPR1AP1, BMS1P13, BMS1P22, BMS1P7, BNC1, BNC2, BNIP3P10, BNIP3P25, BNIP3P26, BNIP3P40, BNIP3P42, BNIP3P8, BOC, BOK, BOLA2P2, BRD7P1,
BRD7P4, BRI3P1, BTBD18, C11orf16, C1GALT1P1, C1QTNF1, C1QTNF3-AMACR, C1QTNF5, C1R, C1S, C4BPAP2, C9, CA12, CA15P1, CACHD1, CACNA1C, CACNA2D1, CACYBPP1, CALD1, CALHM2, CALM2P2, CAND2, CAP2P1, CAPN9, CAPNS2,
CARD10, CASKIN2, CATSPERT, CAV1, CAVIN1, CAVIN3, CBARP, CBS, CBX3P3, CBX3P4, CBX5P1, CCBE1, CCDC102A, CCDC116, CCDC134, CCDC150P1, CCDC188, CCDC71, CCDC74BP1, CCDC78, CCDC8, CCDC80, CCDC85A, CCDC87, CCDC89,
CCIN, CCL27, CCN1, CCN3, CCN4, CCN5, CCNB1IP1P1, CCNB2P1, CCND1, CCNJP2, CCT7P1, CCT8L1P, CD109, CD248, CDC14B, CDC42EP1, CDC42EP2, CDC42EP3P1, CDC42EP5, CDC42P1, CDCA4P1, CDCA4P4, CDH11, CDHR3, CDHR5,
CDK15, CDK4P1, CDKL2, CDKL4, CDKN1A, CDKN2B, CDKN2C, CDON, CDR2L, CDSN, CDYL2, CEACAMP10, CEBPD, CEMIP, CEND1, CENPB, CEP170B, CEP295NL, CERCAM, CFL1P3, CH25H, CHCHD2P11, CHCHD3P2, CHCHD4P5, CHN1,
CHPF, CHPF2, CHRNB2, CHRNE, CHRNG, CHST15, CHST2, CHST3, CHST7, CHSY3, CICP14, CICP16, CICP22, CICP3, CILP, CIMAP1A, CITED2, CLCA2, CLCF1, CLCP2, CLDN11, CLDN24, CLEC14A, CLIC4, CLMP,
CLPB, CLPS, CLTCL1, CLUHP10, CLUHP4, CLXN, CMKLR1, CMKLR2, CMYA5, CNOT12, CNOT6LP1, CNTF, CNTN3, CNTNAP1, COL10A1, COL11A1, COL12A1, COL13A1, COL14A1, COL15A1, COL16A1, COL17A1, COL1A1, COL1A2, COL21A1,
COL23A1, COL24A1, COL25A1, COL27A1, COL3A1, COL5A1, COL5A2, COL5A3, COL6A1, COL6A2, COL6A3, COL6A6, COL7A1, COL8A1, COL8A2, COLEC10, COLEC12, COP1P1, COPZ2, COQ10BP2, CORO6, COX5BP2, COX5BP3, COX6B1P3, COX6B1P5,
COX6CP1, COX6CP13, COX6CP14, COX6CP16, COX7A2P1, CPED1, CPLANE2, CPS1, CPSF4L, CPXM2, CPZ, CRABP2, CRAT, CREB3L1, CRIM1, CRIPTOP5, CRIPTOP6, CRISPLD2, CROCC2, CRYBA1, CRYBG3, CRYZP1, CSDC2, CSF1, CSMD2,
CSNK1A1P1, CSNK1G2P1, CSPG4, CSPG4P10, CSPG4P11, CSPG4P5, CTAGE15, CTAGE6, CTBP2P8, CTHRC1, CTIF, CTNNAL1, CTRB1, CTRB2, CTSK, CUBN, CUEDC1, CUL7, CXCL1, CXCL12, CXCL6, CYBRD1, CYCSP2, CYCSP23, CYCSP24,
CYCSP29, CYCSP52, CYP19A1, CYP1B1, CYP26B1, CYP2A6, CYP2A7, CYP2D8P, CYP2F2P, CYP2G1P, CYP2T1P, CYP2T3P, CYP2U1, CYP39A1, CYP51A1P3, CYP7B1, CYS1, CYTH3, DAAM2, DAB2, DAB2IP, DAPK3, DCAF12L2, DCAF13P3, DCDC2B,
DCHS1, DCN, DDAH1, DDI1, DDI2, DDIT4L, DDR2, DDTP1, DDX18P1, DDX18P5, DDX39BP1, DDX3P1, DDX43P1, DDX55P1, DEFB108B, DEFB109B, DEFB122, DENND2A, DENND2B, DEUP1, DFFBP1, DHCR24, DIO2, DIP2C, DIP2C-AS1,
DKK2, DKK3, DMPK, DMRTC2, DNAH1, DNAH5, DNAJC6, DNASE1L2, DNM1P33, DNM1P34, DNM1P47, DNM1P51, DOCK1, DOCK4, DOK5, DPF3, DPP4, DPRXP1, DPRXP5, DPT, DPY19L1P2, DPY19L2P3, DPYD, DPYSL3, DRP2,
DSCR8, DSE, DSEL, DST, DSTNP1, DUSP14, DUSP4, DUSP5P1, DUTP1, DUTP7, DUX4L26, DUXB, DYNC2H1, DYNLT4, DYRK3, DZIP1, DZIP1L, EBAG9P1, EBF1, ECEL1P3, ECM1, ECM2, EDA2R, EDDM3CP, EDIL3,
EDNRA, EEF1A1P32, EEF1B2P7, EEF1B2P8, EEF1DP3, EFCAB9, EFEMP1, EFEMP2, EFNB1, EFS, EGFR, EGLN3P1, EHD2, EHD3, EID3, EIF1AXP2, EIF3KP1, EIF4A1P11, EIF4BP5, EIF4EBP1P1, EIF5AP3, ELFN1, ELOA2, ELOA3BP, ELOA3P,
ELOBP4, ELOVL3, EMILIN1, EMP1, EN1, ENO1P2, ENO1P3, ENO4, ENOX1, ENPP2, ENPP7P1, ENPP7P10, ENPP7P12, ENPP7P4, ENPP7P5, ENPP7P8, ENTPD7, EOGT, EPAS1, EPHA2, EPHA5, EPHB3, EPHB4, ERICH5, ERVFRD-1,
ERVFRD-3, ESPNL, ESR1, ETNK2, EVA1A, EVA1B, EVC, EVC2, EXT1, EXTL1, F2RL2, FABP3, FABP5P5, FABP7P1, FADS1, FADS2, FAM106DP, FAM114A1, FAM133CP, FAM167A, FAM171A2, FAM180A, FAM186B, FAM201B, FAM204CP,
FAM20C, FAM216B, FAM217A, FAM218A, FAM53A, FAM86MP, FAM90A11, FAM90A12, FAM90A17, FAM90A20, FAM90A24, FAM90A25P, FAM90A2P, FAM9A, FANCC, FAP, FASN, FAT1, FAT2, FAT4, FBLN1, FBLN2, FBLN5, FBN1, FBN2,
FBXL14, FBXL7, FBXL9P, FBXO10, FBXO32, FBXW10B, FCF1P5, FCF1P7, FCF1P8, FDPSP4, FDX1P1, FDX1P2, FERD3L, FERMT1, FERMT2, FEZF2, FGD1, FGF1, FGF10, FGF14, FGF2, FGF5, FGF7, FGFR1, FHAD1,
FHOD3, FIBCD1, FIBIN, FIGNL2, FJX1, FKBP10, FKBP4P1, FKBP9, FLG, FLNA, FLNB, FLNC, FMN1, FMO2, FMO4, FMO6P, FN1, FNDC1, FNDC3B, FNDC4, FNTAP2, FOSL1P1, FOSL2, FOXB2, FOXD1,
FOXL1, FOXL2, FOXO3B, FRAS1, FRG2C, FRMD6, FRMD7, FSBP, FSCN1, FSCN2, FSIP1, FST, FSTL1, FSTL3, FTH1P24, FTH1P25, FTLP8, FUCA1P1, FZD1, FZD2, FZD6, FZD7, FZD8, GABRE, GALNT14,
GALNT5, GAPDHP39, GAPDHP42, GAPDHP52, GAPDHS, GARIN1A, GAS1, GAS2L1, GAS6, GASK1B, GBE1, GCNT1P1, GCNT7, GDF5, GDNF, GEM, GFPT2, GFRA1, GGACT, GGN, GGNBP1, GJA1, GJA1P1, GJA5, GJA9,
GJC2, GJD3, GLDN, GLI2, GLI3, GLIS1, GLIS2, GLIS3, GLRB, GLT8D2, GLTPD2, GLUD2, GLYATL2, GNG12, GNG5P3, GNRH2, GNRHR, GOLGA2P3Y, GPAT2, GPC1, GPER1, GPR135, GPR151, GPR153, GPR156,
GPR17, GPR176, GPR39, GPR52, GPR78, GPR79P, GPSM1, GPX7, GPX8, GRAMD2B, GREM1, GREM2, GRIA1, GRIA3, GRPR, GSG1L, GSTM3P2, GSTM5, GTF2F2P1, GTF3AP1, GTF3AP2, GUCY1A2, GUSBP4, GUSBP9, GXYLT2,
H1-1, H1-2, H1-3, H1-4, H1-5, H1-8, H1-9P, H2AC12, H2AC13, H2AC14, H2AC15, H2AC16, H2AC17, H2AC19, H2AC20, H2AC21, H2AC4, H2AC6, H2AC7, H2AC8, H2BC10, H2BC11, H2BC13, H2BC14, H2BC17,
H2BC3, H2BC4, H2BC7, H2BC9, H2BP2, H3-4, H3-7, H3C1, H3C10, H3C11, H3C12, H3C13, H3C14, H3C15, H3C2, H3C3, H3C6, H3C7, H3C8, H3P38, H3P4, H4C1, H4C11, H4C13, H4C14,
H4C16, H4C2, H4C4, H4C5, H4C6, H4C8, HADHAP1, HAPLN1, HAS2, HCG9P5, HCRTR1, HDAC1P2, HECW2, HEG1, HELZ2, HEPH, HEPHL1, HERC2P10, HERC2P7, HHAT, HHIPL1, HHIPL2, HIC1, HIGD1AP17, HIGD1AP8,
HIPK4, HLA-DPB2, HLA-T, HLA-Z, HMCN1, HMGA1P2, HMGB1P14, HMGB1P21, HMGB1P27, HMGB1P7, HMGB3P14, HMGB3P4, HMGB3P9, HMGN1P12, HMGN1P2, HMGN1P36, HMGN1P7, HMGN1P8, HMGN2P28, HMGN2P30, HMGN2P35, HMOX1, HNRNPA1P49, HNRNPA1P68, HNRNPH1P3,
HNRNPMP1, HNRNPRP1, HOMER3, HOXC12, HOXD1, HOXD3, HOXD4, HOXD8, HOXD9, HPGD, HPS6, HR, HRNR, HS1BP3, HS3ST3A1, HS3ST3B1, HS3ST4, HS6ST1, HS6ST1P1, HSD3B7, HSPA12A, HSPA8P15, HSPA8P19, HSPA8P4, HSPB3,
HSPB7, HSPD1P11, HSPE1P13, HSPE1P22, HSPE1P26, HSPE1P28, HSPG2, HTATSF1P2, HTR1B, HTR1DP1, HTR2B, HTR5BP, HTR7, HTRA1, IER5L, IFITM5, IFNA20P, IFNE, IFNW1, IFNWP19, IFNWP2, IFT140, IFT70A, IGDCC4, IGFALS,
IGFBP2, IGFBP4, IGFBP5, IGFBP6, IGFL3, IGLV5-52, IGSF10, IGSF5, IL11RA, IL13RA2, IL17RC, IL17REL, IL1R1, IL20RB, IL31RA, IL34, IL5, IL6, IL6ST, IL7, ILF2P1, IMMP1LP1, IMP3P2, IMPDH1P6, INHA,
INHBA, INHBB, INSL4, INSYN2A, INSYN2B, INVS, IPO7P2, IQCF2, IQCH, IQSEC2, IQSEC3P1, IRF2BP1, IRS1, IRX1, IRX2, IRX3, IRX5, IRX6, ISLR, ISM1, ITGA1, ITGA3, ITGA5, ITGA8, ITGA9,
ITGAV, ITGB3, ITGB4, ITGB5, ITGB6, ITGBL1, ITM2BP1, ITPR3, ITPRID1, JCAD, JDP2, JPH2, JTBP1, KANK2, KARS1P1, KAZALD1, KBTBD11, KBTBD11-OT1, KCNG2, KCNH1, KCNIP3, KCNJ13, KCNK15, KCNK2, KCNMA1,
KCNS1, KCNS2, KCNT2, KCNV2, KCTD15, KCTD4, KCTD9P1, KDELR3, KIAA1549L, KIAA1614, KIF26B, KIF7, KIRREL1, KITLG, KLF3P1, KLHL10, KLHL11, KLHL22, KLK5, KNOP1P2, KRABD3, KRR1P1, KRT14, KRT17, KRT18P12,
KRT18P31, KRT18P37, KRT18P5, KRT18P57, KRT18P60, KRT18P62, KRT18P63, KRT18P7, KRT19P4, KRT5, KRT6A, KRT6B, KRT7, KRT8P13, KRT8P3, KRT8P4, KRT8P44, KRT8P46, KRT8P50, KRT8P9, KRTAP1-5, KRTAP5-11, KRTAP5-7, L1CAM, LAGE3P1,
LAMA2, LAMA3, LAMA4, LAMB1, LAMB2, LAMC1, LAP3P1, LARP4P, LARP6, LATS2, LAYN, LCNL1, LDHAL6B, LDHAL6FP, LDHAP2, LDHD, LDLR, LEF1, LENEP, LGR4, LGR6, LHB, LHFPL2, LHFPL6, LINC00431,
LINGO3, LLGL1, LLPHP2, LMCD1, LMF1, LMNA, LMO7, LMOD1, LNX1, LONRF2P1, LOX, LOXL1, LOXL2, LOXL4, LPAR1, LPAR3, LRCH2, LRFN4, LRIG3, LRP1, LRP11, LRP3, LRP5, LRRC15, LRRC24,
LRRC32, LRRC37A15P, LRRC71, LRRC8E, LRRN4, LRRN4CL, LSM12P1, LSS, LTBP1, LTBP2, LTV1P1, LUM, LURAP1L, LVRN, LY75-CD302, LYARP1, LYNX1, LYPD6, LYPD6B, MAB21L1, MAB21L2, MAGED4, MAGED4B, MAGOH3P, MAMDC2,
MAMDC4, MAP1A, MAP1LC3BP1, MAP2K4P1, MAP2K6, MAP3K6, MAPK6P3, MARCHF4, MARCKSL1P1, MARK2P17, MARK2P6, MARK2P8, MARK3P1, MARK3P3, MARVELD1, MASP1, MATN3, MBOAT1, MC1R, MCC, MCCD1, MCCD1P1, MDGA1, ME1, ME3,
MED28P3, MED28P7, MEGF10, MEGF11, MEGF6, MEIS3, MEIS3P1, MEOX2, MESTP1, METRN, METRNL, METTL15P1, METTL21AP1, METTL21C, METTL27, MEX3D, MFAP2, MFAP4, MFAP5, MFRP, MFSD1P1, MGARP, MICAL2, MICU3, MID2,
MINAR1, MKRN5P, MKX, MME, MMP1, MMP11, MMP12, MMP13, MMP14, MMP17, MMP2, MMP21, MMP27, MMP3, MMP8, MOCOS, MOCS1, MOXD1, MPP3, MRC2, MRGPRF, MROH9, MRPL35P3, MRPL37P1, MRPL50P2,
MRPL53P1, MRPL57P3, MRPL57P8, MRPS18CP6, MRPS21P9, MSC, MSH4, MSX2, MTATP6P15, MTATP6P19, MTCL1, MTCL3, MTCO1P8, MTCO2P15, MTCO3P15, MTCO3P19, MTCYBP28, MTCYBP32, MTMR9LP, MTND1P36, MTND2P2, MTND2P26, MTND4P15, MTND4P32, MTND5P15,
MTND5P26, MTND6P5, MTNR1B, MTRNR2L2, MTRNR2L8, MTSS2, MTUS2, MUC5B, MUSK, MXRA5, MXRA5Y, MXRA8, MYL6BP1, MYL9, MYLK, MYO1B, MYO1C, MYO1D, MYO1E, MYO1H, MYOF, MZT1P1, NAA11, NACAD, NAGLU,
NANOGP5, NAV3, NBL1, NCR3LG1, NCS1, NDNF, NDST1, NDUFA3P1, NDUFA3P2, NDUFA8P1, NDUFA9P1, NDUFAB1P1, NDUFAF4P4, NDUFB4P1, NDUFB4P10, NDUFB4P2, NDUFB5P1, NDUFB5P2, NECTIN3, NEK10, NEK11, NEK7, NEPNP, NFASC, NFATC4,
NFIX, NGF, NHLRC1, NHS, NIBAN2, NID1, NID2, NIFKP9, NINL, NIP7P3, NIPAL2, NKPD1, NLGN1, NLRP10, NLRX1, NNMT, NOTCH2, NOTCH2NLA, NOX4, NPHP3-ACAD11, NPHP4, NPM1P13, NPM1P26, NPR2, NQO1,
NR2E3, NRBF2P5, NRG1, NRG2, NRK, NRN1, NRP1, NRSN1, NRXN2, NSFP1, NT5CP1, NT5E, NTF3, NTN1, NTN3, NUAK1, NUDT18, NUDT19P4, NUTM2A, NUTM2B, NUTM2D, NUTM2E, NUTM2G, NXN, NYAP1,
NYNRIN, OBSL1, OFD1P17, OLFM2, OLFML1, OLFML2A, OLFML2B, OLFML3, OMD, OMG, OMP, OPLAH, OPN1SW, OR10A5, OR11H4, OR12D3, OR13E1P, OR1J1, OR1J2, OR1K1, OR1L4, OR2A1, OR2A20P, OR2A42, OR2AG1,
OR2C3, OR2D2, OR2D3, OR2L1P, OR2L5, OR2L8, OR2X1P, OR3A3, OR4F3, OR51Q1, OR52B5P, OR52I1, OR52U1P, OR52V1P, OR5C1, OR6A2, OR6L1P, OR6L2P, OR7A19P, OR7E100P, OR7E102P, OR7E12P, OR7E13P, OR7E162P, OR7E26P,
OR7E2P, OR7E59P, OR7M1P, OSBPL5, OSMR, OSR1, OSR2, OSTCP6, OSTCP8, OTUB2, OTUD4P1, OVOL3, OXCT2, OXCT2P1, OXTR, P2RX6, P3H3, P4HA2, PABPC4L, PABPC5, PACSIN3, PAICSP6, PALM2AKAP2, PAMR1, PANX1,
PAPPA, PARD3B, PARVA, PAX1, PAX3, PAX8, PC, PCBP2P1, PCDH10, PCDH18, PCDH19, PCDH7, PCDH8P1, PCDHA6, PCDHB18P, PCDHB19P, PCDHB3, PCDHB7, PCDHB8, PCDHGA11, PCDHGA12, PCDHGA2, PCDHGA3, PCDHGA4, PCDHGA7,
PCDHGA9, PCDHGB1, PCDHGB2, PCDHGB3, PCDHGB4, PCDHGB5, PCDHGB7, PCDHGB8P, PCDHGB9P, PCDHGC3, PCDHGC4, PCDHGC5, PCNAP1, PCOLCE, PCSK9, PCYT2, PDC, PDCD1LG2, PDE1C, PDE3A, PDE6C, PDE7B, PDGFC, PDGFD, PDGFRA,
PDGFRB, PDHA1P1, PDLIM4, PDSS1P1, PDZRN3, PELI3, PENK, PFN1P3, PFN1P4, PFN1P6, PGAM1P11, PGAM1P7, PGF, PGR, PHB1P12, PHB1P13, PHB1P19, PHB1P2, PHB1P5, PHB1P6, PHETA2, PHKA1P1, PHKG1P2, PHOX2A, PIEZO1,
PIEZO2, PIGCP1, PIGFP2, PIP5K1P1, PITX2, PIWIL4, PKD1, PKD1P1, PKDREJ, PKP3, PLA2R1, PLAC9, PLAU, PLCB3, PLCB4, PLCD1, PLCG2, PLEC, PLEKHF1, PLEKHG4, PLEKHG7, PLEKHO2, PLET1, PLK2, PLLP,
PLPP1, PLPP3, PLPP7, PLPPR4, PLSCR2, PLSCR4, PLXNA1, PLXNB3, PLXND1, PM20D1, PMP22, PMS2P6, PNPLA3, PODN, POLHP1, POLR3DP1, POM121L6P, POMK, POPDC1, POPDC3, POSTN, POU5F1P4, POU5F1P5, PP2D1, PPARGC1A,
PPEF2, PPFIA4, PPIHP1, PPL, PPP1R1AP1, PPP1R26P1, PPP1R3C, PPP1R3G, PPP1R8P1, PPP4R4, PRB1, PRB2, PRB3, PRB4, PRDM8, PRDX2P1, PRDX2P3, PRDX3P1, PRDX3P4, PRELID1P3, PRELID1P4, PRELID3BP7, PREX2, PRH2, PRICKLE2,
PRKG1, PRMT1P1, PROB1, PRPH2, PRPS1P2, PRR13P1, PRR13P2, PRR16, PRR25, PRR7, PRRX1, PRRX2, PRSS12, PRSS23, PRSS48, PRUNE2, PSCA, PSD3, PSG1, PSG3, PSG4, PSG5, PSG7, PSMA2P1, PSMA2P2,
PSMD10P1, PTCHD3P1, PTCHD4, PTGER1, PTGER3, PTGES, PTGFR, PTH1R, PTK7, PTP4A1P3, PTPN13, PTPN14, PTPN20, PTPN21, PTPRG, PTPRK, PTPRM, PTPRQ, PTPRS, PTPRU, PTTG1P1, PTX3, PWWP2B, PXDC1, PXDN,
PYCR1, PYGO1, QRFP, QRSL1P3, R3HDM2P1, RAB11FIP1P1, RAB11FIP5, RAB23, RAB30, RAB3IL1, RAB5CP1, RAB5CP2, RAB7B, RAD17P2, RAD51AP1P1, RAET1G, RALGAPA1P1, RANBP3L, RAP1BP1, RAPGEF3, RARB, RARG, RARRES2P1, RASL12, RASSF8,
RBBP4P2, RBBP8P1, RBM17P4, RBM22P4, RBMS3, RBMX2P1, RBMXL3, RBPMSLP, RCAN2, RCC2P4, RCN3, REC114, RECK, RELL1, RFLNA, RFX8, RGMB, RGS20, RHBDF1, RHOBTB1, RHOBTB3, RHOD, RIMBP3, RIMBP3C, RIMKLBP1,
RIMKLBP2, RIMS1, RIMS4, RIN1, RIPK3, RNASE8, RND3, RNF112, RNF113B, RNF138P1, RNF152P1, RNF169, RNF182, RNF217, RNF224, RNF225, RNGTTP1, ROBO1, ROBO2, ROPN1, ROR2, RPA4, RPEP1, RPEP3, RPEP4,
RPL12P11, RPL12P29, RPL12P31, RPL13P4, RPL13P6, RPL17P17, RPL17P25, RPL17P26, RPL17P40, RPL18AP2, RPL18P10, RPL19P14, RPL21P23, RPL21P32, RPL23AP17, RPL23AP32, RPL23AP36, RPL23AP40, RPL23AP50, RPL23AP70, RPL23AP81, RPL26P9, RPL27P12, RPL29P14, RPL31P20,
RPL31P58, RPL34P21, RPL35AP23, RPL35P3, RPL35P6, RPL36AP33, RPL36AP41, RPL36P2, RPL38P3, RPL39P26, RPL4P6, RPL6P12, RPL7AP2, RPL7AP28, RPL7AP65, RPL7L1P10, RPL7L1P3, RPL7P14, RPL7P21, RPL7P25, RPL9P16, RPLP1P13, RPS12P31, RPS12P5, RPS14P4,
RPS15AP16, RPS16P5, RPS20P15, RPS20P20, RPS20P31, RPS20P4, RPS23P6, RPS26P21, RPS26P52, RPS27P16, RPS29P22, RPS2P39, RPS2P41, RPS2P44, RPS3AP2, RPS3P2, RPS5P2, RPS6KA2, RPS6KA4, RPS6P16, RPSAP16, RPSAP41, RPSAP6, RPSAP72, RRAD,
RRAS2, RSPH6A, RSPO1, RSPO3, RSPO4, RSU1P3, RTEL1-TNFRSF6B, RTEL1P1, RTL1, RTL3, RUNX2, RUSC2, RWDD4P1, RXFP1, RXFP4, RYKP1, S100A16, S100A3, SACS, SAMD11P1, SAMD13, SAMD14, SAMM50P1, SAPCD2P3, SASH1,
SATB2, SBNO2, SCARA3, SCARF2, SCGB2B3P, SCN8A, SCOCP1, SDC1, SDC2, SDHCP3, SEBOX, SEC13P1, SEC14L1P1, SEC16B, SECTM1, SEMA3A, SEMA3C, SEMA3D, SEMA5A, SEMA7A, SENP3-EIF4A1, SEPTIN11, SERINC4, SERPINB12, SERPINB2,
SERPINB7, SERPIND1, SERPINE1, SERPINE2, SERPINE3, SERPINH1, SERTAD4, SETBP1, SETP10, SETP12, SETP5, SETP6, SF3A3P1, SFRP1, SGCD, SGIP1, SGMS2, SGPP1, SH2D4A, SH2D5, SH3BP4, SH3D19, SH3GL1P2, SH3PXD2A, SH3PXD2B,
SH3RF3, SHANK1, SHB, SHC3, SHISA4, SHLD2P2, SHMT1P1, SHOX2, SIM1, SIX4, SIX5, SKOR2, SLC12A4, SLC16A4, SLC16A5, SLC16A7, SLC1A5, SLC1A7, SLC22A13, SLC22A15, SLC22A4, SLC25A14P1, SLC25A15P3, SLC25A15P5, SLC25A2,
SLC25A36P1, SLC25A39P1, SLC25A43, SLC25A6P4, SLC26A1, SLC26A7, SLC2A10, SLC2A12, SLC2A3P1, SLC2A3P4, SLC34A3, SLC35E1P1, SLC35G6, SLC38A4, SLC47A1P1, SLC49A3, SLC49A4, SLC4A3, SLC5A3, SLC66A1LP, SLC6A15, SLC6A2, SLC6A6P1, SLC6A9, SLC7A11,
SLC7A4, SLC7A5P1, SLC7A5P2, SLC9A5, SLC9A9, SLCO1B7, SLFNL1, SLIT2, SLIT3, SMAD6, SMG1P1, SMG1P3, SMG1P4, SMG1P6, SMIM10L2B, SMIM43, SMLR1, SMO, SMTN, SNAI2, SNAI3, SNAP23P1, SNED1, SNPH, SNRPCP19,
SNRPCP4, SNRPCP9, SNRPGP12, SNRPGP18, SNRPGP4, SNRPGP5, SNTA1, SNTB2, SNX18, SNX18P12, SNX18P25, SNX21, SNX25, SNX29P1, SNX32, SNX33, SNX7, SOAT2, SOCS3, SOCS5, SOD3, SP8, SPA17P1, SPAG17, SPAM1,
SPATA12, SPATA18, SPATA20, SPATA31F1, SPEG, SPHK1, SPOCD1, SPON2, SPRED1, SPSB1, SPTBN5, SPTLC1P1, SRD5A2, SREBF1, SRGAP2D, SRMP2, SRP68P2, SRP72P2, SRPX, SRPX2, SRSF10P1, SSC5D, SSPN, SSR4P1, SSTR1,
SSX13P, SSXP10, ST13P10, ST3GAL1P1, ST3GAL4, ST6GALNAC4P1, ST6GALNAC5, ST8SIA2, STAC, STARD13, STC1, STC2, STEAP1, STEAP1B, STEAP2, STEAP3, STK25P1, STK32A, STK32B, STON1-GTF2A1L, STON2, STPG3, STUM, STXBP5, STYK1,
SUCLG2P4, SUGCT, SULF1, SULT1C3, SULT1C5P, SUMO2P14, SUMO2P8, SUPT4H1P1, SUSD2, SUSD5, SVEP1, SYDE1, SYF2P2, SYNC, SYNE3, SYNPO2, SYNPR, TACR1, TAF13P2, TAF9BP1, TAF9BP2, TAGLN, TANC1, TAS1R1, TAS1R3,
TAS2R10, TAS2R13, TAS2R14, TAS2R15P, TAS2R19, TAS2R20, TAS2R3, TAS2R30, TAS2R31, TAS2R43, TAS2R46, TAS2R50, TAS2R63P, TAS2R64P, TAS2R8, TATDN1P1, TATDN2P2, TBC1D16, TBC1D19, TBC1D2, TBC1D29P, TBC1D2B, TBC1D3H, TBC1D3P5, TBCAP2,
TBX15, TBX18, TBX20, TBX3, TCAF1P1, TCAF2P1, TCF3P1, TCP11L1, TCP11L2, TDRD1, TEAD1, TEAD2, TEAD3, TEAD4, TEF, TENM2, TENM3, TENT5B, TET1, TEX22, TEX36, TFAP2A, TFAP2C, TGFB1I1, TGFB2,
TGFB3, TGFBI, TGFBR3, TGIF2P1, TH, THAP12P7, THBD, THBS1, THBS2, THBS3, THRB, THSD1, THSD4, THUMPD3P1, THY1, TICAM2, TIGD2, TIGD5, TIMM9P1, TIMM9P2, TIMP3, TLK1P1, TLL1, TLN2, TMCO5A,
TMED11P, TMED7-TICAM2, TMEFF1, TMEM119, TMEM121, TMEM14EP, TMEM158, TMEM171, TMEM185B, TMEM200A, TMEM200B, TMEM204, TMEM240, TMEM26, TMEM47, TMEM89, TMEM97P1, TMPPE, TMPRSS11A, TMPRSS11CP, TMPRSS11D, TMPRSS9, TMTC1, TMTC2, TMX2P1,
TNC, TNFAIP6, TNFRSF11B, TNFRSF12A, TNFRSF19, TNFRSF21, TNFSF18, TNMD, TNPO1P1, TNRC18P1, TNS2, TOPORSLP, TP53TG3B, TP53TG3D, TP53TG5, TPBG, TPM3P1, TPMTP2, TPST1, TPST2P1, TPT1P10, TRAM1L1, TRAM2, TREH, TRHDE,
TRHR, TRIB3, TRIL, TRIM17, TRIM32, TRIM47, TRIO, TRIP6, TRL-AAG2-3, TRPA1, TRPC1, TRPC3, TRPC4, TRPC6, TRPM3, TRPM5, TRPS1, TRPV2, TSEN15P2, TSHR, TSHZ3, TSNARE1, TSNAX-DISC1, TSPAN4, TSPAN9,
TSPYL5, TSPYL6, TSSK1B, TSSK5P, TTC28, TTC36, TTLL11, TUBB3, TUBB4BP2, TUBB6, TUBB8P1, TUBB8P2, TUBBP10, TUSC1, TVP23CP1, TWIST1, TWIST2, TWSG1, TXNP6, TXNRD3, TYRO3P, UAP1L1, UBE2CP1, UBE2CP2, UBE2CP3,
UBE2D3P2, UBE2D3P3, UBE2FP1, UBE2FP3, UBE2L2, UBE2Q2P16, UBE2Q2P6, UBE2V1P1, UBE2V2P4, UBL4B, UBTD1, UCN2, UFSP1, UGCG, UGT3A2, UHRF2P1, ULBP3, UNC5B, UNC5C, UNC93B3, UNGP3, UPK2, UPK3BP1, UQCRBP2, UQCRBP3,
USH2A, USP17L1, USP17L2, USP17L4, USP17L7, USP35, UST, VANGL1, VASN, VAX2, VCAM1, VCAN, VCL, VDAC1P7, VDAC2P1, VDR, VEGFA, VEGFC, VEPH1, VGLL3, VIM, VIT, VN1R80P, VN1R85P, VPS18,
VPS26BP1, VPS37D, VSIG8, VSTM4, WDR38, WDR81, WDR82P2, WDR88, WFDC12, WNT11, WNT16, WNT2, WNT5A, WNT5B, WNT9A, WTAPP1, WWC2, XBP1P1, XG, XPNPEP2, XYLT1, YAP1, YAP1P1, YBX1P3, YBX1P8,
YPEL4, YRDCP1, YWHAQP6, ZBED6, ZBTB12BP, ZBTB45P2, ZBTB47, ZC2HC1B, ZC3HAV1L, ZCCHC24, ZDHHC1, ZDHHC4P1, ZEB2P1, ZFHX3, ZFHX4, ZFP28, ZFP41, ZFP91-CNTF, ZFYVE9, ZHX3, ZIC1, ZIC3, ZIC4, ZMYND19P1, ZNF112,
ZNF132, ZNF205, ZNF221, ZNF229, ZNF239, ZNF29P, ZNF300P1, ZNF324B, ZNF33BP1, ZNF35, ZNF354C, ZNF415P1, ZNF416, ZNF436, ZNF460, ZNF469, ZNF484, ZNF491, ZNF503, ZNF512B, ZNF521, ZNF560, ZNF587P1, ZNF608, ZNF668,
ZNF697, ZNF699, ZNF732, ZNF75BP, ZNF805, ZNF833P, ZNF837, ZNRF2P1, ZPR1P1, ZSCAN20, ZSCAN23, ZSWIM2, ZSWIM5P1, ZXDA
